Organism: Xenopus tropicalis
Source: Gene Ontology annotations
Aspect: biological process
Evidence codes: IBA biological aspect of ancestor; IEA electronic annotation; ISS sequence or structural similarity

Genes annotated directly (3):
- klhl6 (kelch like family member 6): acts upstream of or within, IEA
- lime1 (Lck interacting transmembrane adaptor 1): acts upstream of or within, IEA
- prkcb (protein kinase C beta): acts upstream of or within, ISS

Genes annotated directly: involved in, IBA (8):
btk cd79a cd79b itk lck sh2b2 syk tec

GO term: B cell receptor signaling pathway
The series of molecular signals initiated by the cross-linking of an antigen receptor on a B cell.
Identifier: GO:0050853
Synonyms: B cell receptor signalling pathway; B lymphocyte receptor signaling pathway; B lymphocyte receptor signalling pathway; B-cell receptor signaling pathway; B-cell receptor signalling pathway; B-lymphocyte receptor signaling pathway
Parent terms: is a antigen receptor-mediated signaling pathway
